# CD4 naive, blood pelvis

Organism: Homo sapiens
Source: Human Reference Atlas ASCT+B tables
Organ: blood pelvis

Gene markers (8):
- TRBC1 (T cell receptor beta constant 1)
- LTB (lymphotoxin beta)
- TRAC (T cell receptor alpha constant)
- CD40LG (CD40 ligand)
- IL7R (interleukin 7 receptor)
- AQP3 (aquaporin 3 (Gill blood group))
- TRAT1 (T cell receptor associated transmembrane adaptor 1)
- CD3D (CD3 delta subunit of T-cell receptor complex)

Protein markers (5):
CD4+ CD8- CCR7+ CD3+ CD45RA+

Located in: Blood
